Organism: Homo sapiens
Source: CellMarker 2.0
Tissue: Brain
Condition: Glioma

Marker genes (6):
- IRF5 (interferon regulatory factor 5): experiment (PMID 34267752)
- CD163 (CD163 molecule): experiment (PMID 33408717)
- NOS2 (nitric oxide synthase 2): experiment (PMID 34267752)
- SIGLEC1 (sialic acid binding Ig like lectin 1): experiment (PMID 33408717)
- PTGS2 (prostaglandin-endoperoxide synthase 2): experiment (PMID 34267752)
- FPR3 (formyl peptide receptor 3): experiment (PMID 33408717)

Cell type: M1 macrophage, Brain, Glioma
Cell Ontology: CL:0000863
Papers: Six Immune Associated Genes Construct Prognostic Model Evaluate Low-Grade Glioma. Frontiers in immunology 2021 (PMID 33408717) | EVA1C Is a Potential Prognostic Biomarker and Correlated With Immune Infiltration Levels in WHO Grade II/III Glioma. Frontiers in immunology 2021 (PMID 34267752)
